# B cell proliferation involved in immune response

Organism: Canis lupus familiaris
Source: Gene Ontology annotations
Aspect: biological process
Evidence codes: IBA biological aspect of ancestor; IEA electronic annotation

The expansion of a B cell population by cell division following B cell activation during an immune response.

Genes annotated directly (3):
- CD180 (CD180 molecule): involved in, IBA
- CD19 (CD19 molecule): involved in, IEA
- GAPT (GRB2 binding adaptor protein, transmembrane): involved in, IBA; IEA

Identifier: GO:0002322
Parent terms: is a B cell activation involved in immune response; is a B cell proliferation
